Organism: Homo sapiens
Source: Human Phenotype Ontology gene annotations

Genes with this phenotype in their diseases (10):
- KIAA0586 (KIAA0586): Joubert syndrome with Jeune asphyxiating thoracic dystrophy (ORPHA:397715, occasional)
- NFATC2 (nuclear factor of activated T cells 2): joint contractures, osteochondromas, and B-cell lymphoma (OMIM:620232, 1/1)
- TRPM3 (transient receptor potential cation channel subfamily M member 3): neurodevelopmental disorder with hypotonia, dysmorphic facies, and skeletal anomalies, with or without seizures (OMIM:620224, 1/8)
- IARS2 (isoleucyl-tRNA synthetase 2, mitochondrial): cataract-growth hormone deficiency-sensory neuropathy-sensorineural hearing loss-skeletal dysplasia syndrome (OMIM:616007, 1/3); Cataract-growth hormone deficiency-sensory neuropathy-sensorineural hearing loss-skeletal dysplasia syndrome (ORPHA:436174, very frequent)
- EXTL3 (exostosin like glycosyltransferase 3): Skeletal dysplasia-T-cell immunodeficiency-developmental delay syndrome (ORPHA:508533, occasional); immunoskeletal dysplasia with neurodevelopmental abnormalities (OMIM:617425, 5/5)
- ARSL (arylsulfatase L): Brachytelephalangic chondrodysplasia punctata (ORPHA:79345, occasional)
- PHF6 (PHD finger protein 6): Borjeson-Forssman-Lehmann syndrome (OMIM:301900)
- FGFR3 (fibroblast growth factor receptor 3): Achondroplasia (ORPHA:15, frequent)
- MYH3 (myosin heavy chain 3): contractures, pterygia, and spondylocarpotarsal fusion syndrome 1A (OMIM:178110, 1/7)
- CSPP1 (centrosome and spindle pole associated protein 1): Joubert syndrome with Jeune asphyxiating thoracic dystrophy (ORPHA:397715, occasional)

Phenotype: Cervical spinal canal stenosis
An abnormal narrowing of the cervical spinal canal.
Identifier: HP:0008445
Synonyms: Narrow cervical spinal canal
Parent terms: is a Spinal canal stenosis
